# Lsm2-8 complex

Organism: Sus scrofa
Source: Gene Ontology annotations
Aspect: cellular component
Evidence codes: IBA biological aspect of ancestor; IEA electronic annotation

A heteroheptameric, nuclear protein complex composed of Lsm2, Lsm3, Lsm4, Lsm5, Lsm6, Lsm7, and Lsm8, or orthologs thereof, that selectively binds to snRNAs, in particular U6 or U6atac snRNAs, and also to unspliced transcripts localized within the nucleus.

Genes annotated directly (5):
- A0A286ZN63: part of, IBA
- LSM2 (LSM2 homolog, U6 small nuclear RNA and mRNA degradation associated): part of, IEA
- LSM3 (LSM3 homolog, U6 small nuclear RNA and mRNA degradation associated): part of, IEA
- LSM4 (LSM4 homolog, U6 small nuclear RNA and mRNA degradation associated): part of, IEA
- LSM5 (LSM5 homolog, U6 small nuclear RNA and mRNA degradation associated): part of, IBA; IEA

Identifier: GO:0120115
Parent terms: is a Sm-like protein family complex
